Organism: Homo sapiens
Source: Human Phenotype Ontology gene annotations

Genes with this phenotype in their diseases (1):
- HNF1B (HNF1 homeobox B): renal cysts and diabetes syndrome (OMIM:137920)

Phenotype: Atretic vas deferens
Abnormal closure or blockage of the vas deferens.
Identifier: HP:0030997
Synonyms: Atresia of the vas deferens; Vas deferens atresia
Parent terms: is a Abnormal vas deferens morphology
